positive regulation of neutrophil migration
Homo sapiens, Harmonizome dataset GO Biological Process Annotations 2023

Any process that activates or increases the frequency, rate or extent of neutrophil migration. (Gene Ontology, GO_1902624)

Link: http://amigo.geneontology.org/amigo/term/GO_1902624
Set type: biological process
Association: gene-biological process associations from curated gene annotations
Measurement: association by literature curation

Genes (24):
ADAM8, C1QBP, CAMK1D, CCL19, CCL21, CCR7, CD74, CD99, CXCL8, DAPK2, DNM1L, FUT4, FUT7, MCU, MDK, MOSPD2, NCKAP1L, RAC1, RAC2, RIPOR2, THBS4, TIRAP, XCL1, XG
